Organism: Macaca mulatta
Source: Gene Ontology annotations
Aspect: cellular component
Evidence codes: IEA electronic annotation

Genes annotated directly (1):
- COL18A1 (collagen type XVIII alpha 1 chain): part of, IEA

Further genes annotated to more specific terms (1):
COL15A1

GO term: multiplexin collagen trimer
Collagen that contains multiple triple-helix domains with interruptions.
Identifier: GO:0140156
Parent terms: is a collagen trimer; is a extracellular protein-containing complex; part of collagenous component of basement membrane
Child terms with annotated genes: collagen type XV trimer (1)
